Organism: Homo sapiens
Source: Probes & Drugs

Targets (4):
- ADORA2A (adenosine A2a receptor): biochemical pActivity 8.43; cellular pActivity 8.43
- ADORA3 (adenosine A3 receptor): cellular pActivity 5.33
- ADORA2B (adenosine A2b receptor): cellular pActivity 6.43
- ADORA1 (adenosine A1 receptor): cellular pActivity 7.62

Compound: PD242458
